microRNA set: GO0035265 organ growth
Species: Rattus norvegicus
Database: miEAA, miRWalk GO mature

microRNAs (4):
rno-miR-15b-5p, rno-miR-1-3p, rno-miR-16-5p, rno-miR-494-3p
